Organism: Homo sapiens
Source: DisGeNET, all sources
Class: Finding

Score 0.1 to 0.3 (18):
- LYST (lysosomal trafficking regulator)
- DKC1 (dyskerin pseudouridine synthase 1)
- MYO5A (myosin VA)
- PARN (poly(A)-specific ribonuclease)
- PAX3 (paired box 3)
- TERC (telomerase RNA component)
- TERT (telomerase reverse transcriptase)
- TGM3 (transglutaminase 3)
- TYR (tyrosinase)
- PMPCA (peptidase, mitochondrial processing subunit alpha)
- TINF2 (TERF1 interacting nuclear factor 2)
- PADI3 (peptidyl arginine deiminase 3)
- RTEL1 (regulator of telomere elongation helicase 1)
- WRAP53 (WD repeat containing antisense to TP53)
- NOP10 (NOP10 ribonucleoprotein)
- NHP2 (NHP2 ribonucleoprotein)
- USB1 (U6 snRNA biogenesis phosphodiesterase 1)
- CTC1 (CST telomere replication complex component 1)

Disease: White hair
UMLS: C0239804
